Disease: Radiation Pneumonitis
Species: Rattus norvegicus
Database: Rat Genome Database disease ontology annotations
Description: Inflammation of the lung due to harmful effects of ionizing or non-ionizing radiation.
Identifier: DOID:9008604
Synonyms: Radiation Pneumonia; Radiation Pneumonias; Radiation Pneumonitides
Parent terms: is a radiation-induced lung injury
Evidence codes: IEP expression pattern; IMP mutant phenotype; ISO sequence orthology

Genes annotated directly (21):
- Vtn (vitronectin): ISO PMID:20510197
- Il13 (interleukin 13): susceptibility, ISO PMID:20811626
- Tnfrsf1a (TNF receptor superfamily member 1A): ISO PMID:18347190
- Il1b (interleukin 1 beta): treatment, IEP PMID:34036875
- C4bpa (complement component 4 binding protein, alpha): ISO PMID:20510197
- Ccl22 (C-C motif chemokine ligand 22): IEP PMID:15293604
- Nos3 (nitric oxide synthase 3): susceptibility, ISO PMID:20811626
- Sftpd (surfactant protein D): susceptibility, ISO PMID:20459699
- Tgfb1 (transforming growth factor, beta 1): IMP PMID:18411002; ISO PMID:19943923 | susceptibility, ISO PMID:19380441 | treatment, IEP PMID:34036875
- Alox5 (arachidonate 5-lipoxygenase): IMP PMID:1886988
- Ccn2 (cellular communication network factor 2): treatment, IEP PMID:34036875
- C3 (complement C3): ISO PMID:20510197
- Smad3 (SMAD family member 3): treatment, IEP PMID:34036875
- Mif (macrophage migration inhibitory factor): susceptibility, ISO PMID:20811626
- Ccl17 (C-C motif chemokine ligand 17): IEP PMID:15293604
- Atm (ATM serine/threonine kinase): susceptibility, ISO PMID:20171797
- Hbb-b1 (hemoglobin, beta adult major chain): severity, ISO PMID:31440097
- Il1a (interleukin 1 alpha): susceptibility, ISO PMID:20811626
- Tnf (tumor necrosis factor): susceptibility, ISO PMID:20811626
- Cblb (Cbl proto-oncogene B): susceptibility, ISO PMID:26732495
- Il6 (interleukin 6): treatment, IEP PMID:34036875
